microRNA set: pigment granule maturation (GO:0048757)
Species: Homo sapiens
Database: miEAA, GO Annotations indirect mature

microRNAs (5):
hsa-miR-1-3p, hsa-miR-3943, hsa-miR-4763-5p, hsa-miR-6890-3p, hsa-miR-6894-3p
